Organism: Drosophila melanogaster
Source: FlyBase gene groups

Members (40):
- CG33120 (uncharacterized protein)
- CROT (Carnitine O-octanoyltransferase)
- ScpX (Sterol carrier protein X-related thiolase)
- Taz (Tafazzin)
- CG31683 (uncharacterized protein)
- CG16723 (uncharacterized protein)
- CG30471 (uncharacterized protein)
- CG10182 (uncharacterized protein)
- por (porcupine)
- schlank (schlank)
- Lipt2 (Lipoyl(octanoyl) transferase 2)
- CG33337 (uncharacterized protein)
- drd (drop dead)
- CG42329 (uncharacterized protein)
- CG5892 (uncharacterized protein)
- Tcs4 (Threonyl-carbamoyl synthesis 4)
- Tcs3 (Threonyl-carbamoyl synthesis 3)
- Dbct (Dihydrolipoamide branched chain transacylase E2)
- PIG-Wb (Phosphatidylinositol glycan anchor biosynthesis class W b)
- CG10183 (uncharacterized protein)
- CG32645 (uncharacterized protein)
- CG14219 (uncharacterized protein)
- CG11353 (uncharacterized protein)
- PIG-Wa (Phosphatidylinositol glycan anchor biosynthesis class W a)
- CG14204 (uncharacterized protein)
- beg (bad egg)
- CG34348 (uncharacterized protein)
- CG18858 (uncharacterized protein)
- CG12990 (uncharacterized protein)
- CG9447 (uncharacterized protein)
- CG8112 (uncharacterized protein)
- Nmt (N-myristoyl transferase)
- CG3106 (uncharacterized protein)
- CG17597 (uncharacterized protein)
- CG13325 (uncharacterized protein)
- CG4576 (uncharacterized protein)
- CG17707 (uncharacterized protein)
- CG12170 (uncharacterized protein)
- CG14205 (uncharacterized protein)
- Lipt1 (Lipoyltransferase 1)

Gene group: Unclassified non-aminoacyl acyltransferases (NAAAT-U)
Identifier: FBgg0001207
Parent terms: subgroup of Non-aminoacyl acyltransferases (NAAAT)
